Organism: Xenopus tropicalis
Source: Gene Ontology annotations
Aspect: biological process
Evidence codes: IEA electronic annotation

Genes annotated directly (1):
- phactr4 (phosphatase and actin regulator 4): acts upstream of or within, IEA

GO term: closure of optic fissure
The closure of the temporary ventral gap in the optic cup that contributes to its shaping.
Identifier: GO:0061386
Parent terms: is a morphogenesis of an epithelial sheet; part of optic cup morphogenesis involved in camera-type eye development
